Organism: Bos taurus
Source: Gene Ontology annotations
Aspect: molecular function
Evidence codes: IBA biological aspect of ancestor; IEA electronic annotation

Genes annotated directly (3):
- SLC4A9 (solute carrier family 4 member 9): enables, IEA
- SLC4A10 (solute carrier family 4 member 10): enables, IBA
- SLC4A8 (solute carrier family 4 member 8): enables, IBA; IEA

GO term: sodium,bicarbonate:chloride antiporter activity
Enables the transfer of a solute or solutes from one side of a membrane to the other according to the reaction chloride(in) + 2 hydrogencarbonate(out) + Na+(out) = chloride(out) + 2 hydrogencarbonate(in) + Na+(in).
Identifier: GO:0140892
Synonyms: sodium,hydrogencarbonate:chloride antiporter activity; sodium-dependent chloride/bicarbonate exchanger activity
Parent terms: is a sodium ion transmembrane transporter activity; is a metal cation:monoatomic cation antiporter activity; is a chloride:bicarbonate antiporter activity
